iModulon: minicoli KOs iModulon
Species: Escherichia coli K-12 MG1655
Database: iModulonDB, dataset precise1k
Function: Deletions from minicoli strain
Category: Uncharacterized
Method: independent component analysis of an RNA expression compendium
Expression variance explained: 4.66%

Member genes:
- thiB (b0068): thiamine ABC transporter periplasmic binding protein [Inorganic ion transport and metabolism]
- prfH (b0236): putative peptide chain release factor [Translation, ribosomal structure and biogenesis]
- yagN (b0280): CP4-6 prophage; protein YagN
- intF (b0281): CP4-6 prophage; putative phage integrase [Translation, ribosomal structure and biogenesis]
- betI (b0313): DNA-binding transcriptional repressor BetI [Transcription]
- betT (b0314): choline:H(+) symporter [Cell wall/membrane/envelope biogenesis]
- codA (b0337): cytosine/isoguanine deaminase [Nucleotide transport and metabolism]
- frmB (b0355): S-formylglutathione hydrolase FrmB [Function unknown]
- frmA (b0356): S-(hydroxymethyl)glutathione dehydrogenase [Energy production and conversion]
- frmR (b0357): DNA-binding transcriptional repressor FrmR [Transcription]
- ddlA (b0381): D-alanine--D-alanine ligase A [Nucleotide transport and metabolism]
- tesA (b0494): multifunctional acyl-CoA thioesterase I and protease I and lysophospholipase L1 [Amino acid transport and metabolism]
- allR (b0506): DNA-binding transcriptional repressor AllR [Transcription]
- gcl (b0507): glyoxylate carboligase [Function unknown]
- hyi (b0508): hydroxypyruvate isomerase [Carbohydrate transport and metabolism]
- borD (b0557): DLP12 prophage; prophage lipoprotein BorD [Function unknown]
- ompT (b0565): outer membrane protease VII (outer membrane protein 3b) [Cell wall/membrane/envelope biogenesis]
- ybdG (b0577): miniconductance mechanosensitive channel YbdG [Cell wall/membrane/envelope biogenesis]
- nfsB (b0578): NAD(P)H nitroreductase NfsB [Energy production and conversion]
- uspG (b0607): universal stress protein G [Signal transduction mechanisms]
- rnk (b0610): nucleoside diphosphate kinase regulator [Transcription]
- rna (b0611): RNase I [Translation, ribosomal structure and biogenesis]
- cspE (b0623): transcription antiterminator and regulator of RNA stability [Transcription]
- rlmF (b0807): 23S rRNA m(6)A1618 methyltransferase [Translation, ribosomal structure and biogenesis]
- rimO (b0835): ribosomal protein S12 methylthiotransferase RimO [Translation, ribosomal structure and biogenesis]
- ybjC (b0850): DUF1418 domain-containing protein YbjC [Function unknown]
- nfsA (b0851): NADPH-dependent nitroreductase NfsA [Energy production and conversion]
- rimK (b0852): ribosomal protein S6 modification protein [Nucleotide transport and metabolism]
- ybjN (b0853): protein YbjN [Function unknown]
- artI (b0863): putative ABC transporter periplasmic binding protein ArtI [Amino acid transport and metabolism]
- artP (b0864): L-arginine ABC transporter ATP binding subunit [Inorganic ion transport and metabolism]
- ycdX (b1034): zinc-binding phosphatase [Amino acid transport and metabolism]
- ycdY (b1035): chaperone protein YcdY [Function unknown]
- opgC (b1047): protein required for succinyl modification of osmoregulated periplasmic glucans [Lipid transport and metabolism]
- opgG (b1048): osmoregulated periplasmic glucans (OPGs) biosynthesis protein G [Inorganic ion transport and metabolism]
- opgH (b1049): osmoregulated periplasmic glucans (OPGs) biosynthesis protein H [Cell wall/membrane/envelope biogenesis]
- ynaJ (b1332): DUF2534 domain-containing protein YnaJ [Function unknown]
- fnr (b1334): DNA-binding transcriptional dual regulator FNR [Transcription]
- ttcA (b1344): tRNA cytosine(32) 2-sulfurtransferase TtcA [Translation, ribosomal structure and biogenesis]
- rlhA (b1435): 23S rRNA 5-hydroxycytidine C2501 synthase [Post-translational modification, protein turnover,and chaperones]
- ydcY (b1446): DUF2526 domain-containing protein YdcY [Function unknown]
- marR (b1530): DNA-binding transcriptional repressor MarR [Transcription]
- marA (b1531): DNA-binding transcriptional dual regulator MarA [Transcription]
- marB (b1532): multiple antibiotic resistance protein [Function unknown]
- ydfH (b1540): DNA-binding transcriptional repressor YdfH [Transcription]
- cspI (b1552): Qin prophage; cold shock protein CspI [Transcription]
- ynfB (b1583): DUF1283 domain-containing protein YnfB [Function unknown]
- pncA (b1768): nicotinamidase [Secondary metabolites biosynthesis, transport, and catabolism]
- dgcP (b1794): diguanylate cyclase DgcP [Signal transduction mechanisms]
- ftnA (b1905): ferritin iron storage protein [Inorganic ion transport and metabolism]
- yecF (b1915): DUF2594 domain-containing protein YecF [Function unknown]
- yedD (b1928): lipoprotein YedD [Cell wall/membrane/envelope biogenesis]
- wbbJ (b2033): putative acyl transferase [Function unknown]
- wbbI (b2034): beta-1,6-galactofuranosyltransferase [Cell wall/membrane/envelope biogenesis]
- glf (b2036): UDP-galactopyranose mutase [Translation, ribosomal structure and biogenesis]
- rfbC (b2038): dTDP-4-dehydrorhamnose 3,5-epimerase [Nucleotide transport and metabolism]
- rfbA (b2039): dTDP-glucose pyrophosphorylase [Cell wall/membrane/envelope biogenesis]
- rfbD (b2040): dTDP-4-dehydrorhamnose reductase [Nucleotide transport and metabolism]
- rfbB (b2041): dTDP-glucose 4,6-dehydratase 1 [Nucleotide transport and metabolism]
- yegD (b2069): HSP70 family protein YegD [Post-translational modification, protein turnover,and chaperones]
- yegQ (b2081): putative peptidase YegQ [Post-translational modification, protein turnover,and chaperones]
- yehS (b2124): conserved protein YehS [Function unknown]
- yeiI (b2160): putative sugar kinase YeiI [Carbohydrate transport and metabolism]
- menE (b2260): o-succinylbenzoate--CoA ligase [Coenzyme transport and metabolism]
- menC (b2261): o-succinylbenzoate synthase [Coenzyme transport and metabolism]
- menB (b2262): 1,4-dihydroxy-2-naphthoyl-CoA synthase [Coenzyme transport and metabolism]
- menH (b2263): 2-succinyl-6-hydroxy-2,4-cyclohexadiene-1-carboxylate synthase [Coenzyme transport and metabolism]
- menD (b2264): 2-succinyl-5-enolpyruvyl-6-hydroxy-3-cyclohexene-1-carboxylate synthase [Coenzyme transport and metabolism]
- yfcD (b2299): putative Nudix hydrolase [Lipid transport and metabolism]
- yfcE (b2300): phosphodiesterase YfcE [Function unknown]
- folX (b2303): dihydroneopterin triphosphate 2'-epimerase [Coenzyme transport and metabolism]
- intS (b2349): CPS-53 (KpLE1) prophage; prophage CPS-53 integrase [Replication, recombination and repair]
- yfdG (b2350): CPS-53 (KpLE1) prophage; putative bactoprenol-linked glucose translocase [Intracellular trafficking, secretion, and vesicular transport]
- yfdH (b2351): CPS-53 (KpLE1) prophage; bactoprenol glucosyl transferase [Cell wall/membrane/envelope biogenesis]
- rnlA (b2630): CP4-57 prophage; RNase LS, toxin of the RnlAB toxin-antitoxin system [Function unknown]
- lhgO (b2660): L-2-hydroxyglutarate oxidase [Energy production and conversion]
- gabD (b2661): NADP(+)-dependent succinate-semialdehyde dehydrogenase [Energy production and conversion]
- gabT (b2662): 4-aminobutyrate aminotransferase GabT [Amino acid transport and metabolism]
- stpA (b2669): DNA-binding transcriptional repressor StpA with RNA chaperone activity [Transcription]
- queF (b2794): 7-cyano-7-deazaguanine reductase [Nucleotide transport and metabolism]
- sdaC (b2796): serine:H(+) symporter SdaC [Amino acid transport and metabolism]
- sdaB (b2797): L-serine deaminase II [Amino acid transport and metabolism]
- ygdG (b2798): flap endonuclease [Replication, recombination and repair]
- rlmM (b2806): 23S rRNA 2'-O-ribose C2498 methyltransferase [Translation, ribosomal structure and biogenesis]
- ygdD (b2807): conserved inner membrane protein YgdD [Function unknown]
- gcvA (b2808): DNA-binding transcriptional dual regulator GcvA [Transcription]
- csdA (b2810): cysteine sulfinate desulfinase [Amino acid transport and metabolism]
- yggE (b2922): uncharacterized protein YggE [Function unknown]
- mscS (b2924): small conductance mechanosensitive channel MscS [Cell wall/membrane/envelope biogenesis]
- mqsA (b3021): antitoxin of the MqsRA toxin-antitoxin system/DNA-binding transcriptional repressor MqsA [Transcription]
- mqsR (b3022): mRNA interferase/toxin of the MqsR-MqsA toxin-antitoxin system [Transcription]
- mdaB (b3028): NADPH:quinone oxidoreductase MdaB [Function unknown]
- ygiN (b3029): putative quinol monooxygenase YgiN [Function unknown]
- yqiH (b3047): putative fimbrial chaperone YqiH [Cell wall/membrane/envelope biogenesis]
- rlmG (b3084): 23S rRNA m(2)G1835 methyltransferase [Translation, ribosomal structure and biogenesis]
- yhhX (b3440): putative oxidoreductase YhhX [Function unknown]
- yhiN (b3492): putative oxidoreductase YhiN [Function unknown]
- yiaD (b3552): PF13488 family lipoprotein YiaD [Cell wall/membrane/envelope biogenesis]
- ghrB (b3553): glyoxylate reductase [Energy production and conversion]
- yiaF (b3554): DUF3053 domain-containing protein YiaF [Function unknown]
- cspA (b3556): cold shock protein CspA [Transcription]
- bax (b3570): putative glycoside hydrolase Bax [Function unknown]
- avtA (b3572): valine--pyruvate aminotransferase [Amino acid transport and metabolism]
- nepI (b3662): purine ribonucleoside exporter [Amino acid transport and metabolism]
- yidA (b3697): sugar phosphatase YidA [Function unknown]
- glnA (b3870): glutamine synthetase [Nucleotide transport and metabolism]
- gltP (b4077): glutamate/aspartate : H(+) symporter GltP [Energy production and conversion]
- yjdM (b4108): conserved protein YjdM [Inorganic ion transport and metabolism]
- lysU (b4129): lysine--tRNA ligase/Ap4A synthetase/Ap3A synthetase [Translation, ribosomal structure and biogenesis]
- ytfP (b4222): gamma-glutamylamine cyclotransferase family protein YtfP [Function unknown]
- iadA (b4328): isoaspartyl dipeptidase [Amino acid transport and metabolism]
- yjiX (b4353): conserved protein YjiX [Function unknown]
- gnsA (b4517): putative phosphatidylethanolamine synthesis regulator GnsA [Function unknown]
- yecJ (b4537): DUF2766 domain-containing protein YecJ [Function unknown]
- wbbL (b4571): interrupted rhamnosyltransferase WbbL
